# L-carnitine CoA-transferase activity

Organism: Escherichia coli K-12
Source: Gene Ontology annotations
Aspect: molecular function
Evidence codes: EXP inferred from experiment; IEA electronic annotation

Catalysis of the reactions: (E)-4-(trimethylammonio)but-2-enoyl-CoA + L-carnitine = (E)-4-(trimethylammonio)but-2-enoate + L-carnitinyl-CoA and 4-trimethylammoniobutanoyl-CoA + L-carnitine = 4-trimethylammoniobutanoate + L-carnitinyl-CoA.

Genes annotated directly (2):
- caiB (gamma-butyrobetainyl-CoA:carnitine CoA transferase): enables, EXP PMID:11551212; EXP PMID:7815937; EXP PMID:8188598; IEA
- caiD (crotonobetainyl-CoA hydratase): enables, EXP PMID:11551212

Identifier: GO:0008735
Synonyms: L-carnitine dehydratase activity
Parent terms: is a CoA-transferase activity
